Organism: Homo sapiens
Source: MSigDB 2026.2.Hs, GO biological process

Members (12):
- PNKD (PNKD metallo-beta-lactamase domain containing)
- CYP4F3 (cytochrome P450 family 4 subfamily F member 3)
- CYP4F11 (cytochrome P450 family 4 subfamily F member 11)
- HAGH (hydroxyacylglutathione hydrolase)
- CYP4F8 (cytochrome P450 family 4 subfamily F member 8)
- BDH1 (3-hydroxybutyrate dehydrogenase 1)
- GATD1 (glutamine amidotransferase class 1 domain containing 1)
- CYP4F12 (cytochrome P450 family 4 subfamily F member 12)
- CYP4F2 (cytochrome P450 family 4 subfamily F member 2)
- CBR3 (carbonyl reductase 3)
- PARK7 (Parkinsonism associated deglycase)
- HSD17B6 (hydroxysteroid 17-beta dehydrogenase 6)

Gene list: GOBP_KETONE_CATABOLIC_PROCESS
ketone catabolic process
Exact source: GO:0042182
